Organism: Homo sapiens
Source: Harmonizome
Statements describing functions of genes distilled from biomedical publications

HTR3A, TPH2 (rs2171363)
FCAR, IFNG, IL4 (nonigan)
AURKA, BUB1B, MAD2L1, CRIPTO (pancreatobiliarytype)
ABCB1, NR0B1, PTPN1 (apapinduced)
HARBI1, NAIF1 (naif1; nuclear apoptosis inducing factor 1.  (NCBI Entrez Gene Database, 203245))
HMGB1, MAP3K5, PARK7 (cys106)
IL1A, IL1B (genotypepositive)
SELP, SELPLG (bromelain)
BCL2, CASP8 (anoikisinducing)
ORAI1, STIM1 (ccb9)
ATP2A2, FKBP1B (cpu86017)
CD44, IL12B (sjlj)
CNOT7, CNOT8 (caf1b)
CBFA2T3, DHH, GLIS2, RHEBL1 (cbfa2t3glis2positive)
SCN4A, SCN9A (slowinactivation)
GLC1C, MYOC (t377m)
LHX3, ROCK1 (prlprolactin)
SLC22A6, SLC22A8 (rs10792367)
CXCL13, CXCR5 (rs3922)
GP1BA, GP6, LAIR1 (convulxin)
PROC, PROCR (ser219gly)
CAMP, KLK5, KLK7, PLAUR, SERPINE1 (cap18)
IL10, MUC1 (il10highil12low)
CARD8, FHL2 (tucancardinal)
HBA1, HBA2, HBB, HBD (hba2north)
PMM2, TPI1 (val231met)
BCL2, EZH2 (bcl2rearranged)
CKMT1A, LOC642355 (ndpkd)
ABCB1, ADRB2, CD8A, RORA (airspace)
ZXDA, ZXDC (zxda; zinc finger, X-linked, duplicated A. This gene encodes one of two duplicated zinc finger genes on chromosome Xp11. This gene is the telomeric copy; GeneID 158586 ZXDB is the more centromeric copy. The two genes have 98% nucleotide sequence similarity, and the predicted proteins contain 10 tandem zinc finger motifs. [provided by RefSeq, Nov 2009] (NCBI Entrez Gene Database, 7789))

Collection: GeneRIF Biological Term Annotations
